CHEMBL590070
Homo sapiens, DSigDB

Evidence: ChEMBL activity

Targets (1):
- GBA1 (glucosylceramidase beta 1)
